microRNA set: Oxsm
Species: Mus musculus
Database: miEAA, miRTarBase mature

microRNAs (20):
- mmu-miR-103-3p
- mmu-miR-107-3p
- mmu-miR-1906
- mmu-miR-1955-3p
- mmu-miR-298-5p
- mmu-miR-3086-3p
- mmu-miR-331-5p
- mmu-miR-466d-5p
- mmu-miR-466h-5p
- mmu-miR-466i-5p
- mmu-miR-466j
- mmu-miR-466k
- mmu-miR-466l-5p
- mmu-miR-466m-5p
- mmu-miR-466n-5p
- mmu-miR-470-5p
- mmu-miR-5098
- mmu-miR-532-3p
- mmu-miR-669m-5p
- mmu-miR-709
